GO term: DNA clamp loader activity
Species: Candida tropicalis MYA-3404
Database: Gene Ontology annotations
Description: Facilitating the opening of the ring structure of the PCNA complex, or any of the related sliding clamp complexes, and their closing around the DNA duplex, driven by ATP hydrolysis.
Identifier: GO:0003689
Synonyms: DNA clamp loading ATPase activity
Parent terms: is a ATP-dependent activity, acting on DNA
Aspect: molecular function
Evidence codes: IEA electronic annotation

Genes annotated directly (1):
- RFC1 (replication factor C subunit 1): enables, IEA
